# U2-type precatalytic spliceosome

Organism: Canis lupus familiaris
Source: Gene Ontology annotations
Aspect: cellular component
Evidence codes: IEA electronic annotation

A spliceosomal complex that is formed by the recruitment of the preassembled U4/U6.U5 tri-snRNP to the prespliceosome. Although all 5 snRNPs are present, the precatalytic spliceosome is catalytically inactive. The precatalytic spliceosome includes many proteins in addition to those found in the U1, U2 and U4/U6.U5 snRNPs.

Genes annotated directly: part of, IEA (26):
BUD13, CWC22, DHX16, EFTUD2, IK, LSM3, PRPF3, PRPF31, PRPF38A, PRPF4, PRPF6, PRPF8, RBMX2, SART1, SF3A1, SF3A2, SF3B1, SF3B2, SF3B3, SF3B4, SF3B5, SMU1, SNIP1, SNRPB, TXNL4A,
WBP4

Identifier: GO:0071005
Synonyms: major precatalytic spliceosome
Parent terms: is a U2-type spliceosomal complex; is a precatalytic spliceosome
